Organism: Rattus norvegicus
Source: Rat Genome Database, Mammalian Phenotype annotations

Genes whose perturbation gives this phenotype (1):
- Gla (galactosidase, alpha): PMID:29979634

Phenotype: long tongue
increased length of the mobile mass of muscular tissue and surrounding epithelial tissue occupying the cavity of the mouth and forming part of the floor
Identifier: MP:0020300
Synonyms: increased tongue length
Parent terms: is a abnormal tongue morphology
